Organism: Rattus norvegicus
Source: Rat Genome Database, Mammalian Phenotype annotations

Genes whose perturbation gives this phenotype (1):
- Prkg2 (protein kinase cGMP-dependent 2): PMID:19149413

Phenotype: small neurocranium
decreased size of the bones of the skull enclosing the brain
Identifier: MP:0030315
Synonyms: decreased neurocranium size; reduced neurocranium size; small calvaria; small calvarium; small cranial vault
Parent terms: is a abnormal neurocranium morphology
